Organism: Homo sapiens
Source: Enrichr library Jensen TISSUES
Set type: genes or proteins expressed in a tissue or cell type
Resource: http://tissues.jensenlab.org/

Genes (27):
ALG1, ANKS3, ANKS6, ATF7, BCL7A, BCL7B, BRIP1, CHPF, DDX11, EML1, EML5, FZR1, HNF4A, HOXC4, HOXC5, KCNQ1OT1, MAGEH1, NEK6, NEK7, NEK9, NUDC, PLIN4, SLC35B3, ST7, TEP1,
TNRC6A, TTC27

Set: Hypodermal_seam_cell
